Compound: DICHLOROMETHANE
Species: Homo sapiens
Database: DSigDB
Evidence: text mining of abstracts

Genes named with it (193):
- AAA1: PMID 21546658, 19995542, 24067626, 22676269, 23524589
- AATF: PMID 22141219, 21284538, 21663475, 23636548, 23124557, 23126495
- ABCA1 (ATP binding cassette subfamily A member 1): PMID 21505811, 22285522, 20660726, 23549788, 24968348, 24023824
- ABO: PMID 22290268, 24400951, 20456712, 24830734, 23889672, 22898478
- ACE: PMID 23124913, 24582724, 19415535, 23480060, 24363151, 23326585
- ACHE: PMID 24145578, 24106674, 24410419, 21284538, 21354962, 21663475
- ACIN1: PMID 21813292, 22934761, 20196026, 21871126, 23999967
- ACKR5: PMID 24116563, 24274054, 20971036, 24607130, 21874953, 24191715
- ACR: PMID 23130635, 20816627, 24793959, 22298113, 23352953
- ACSM3 (acyl-CoA synthetase medium chain family member 3): PMID 21360167, 24590822, 25093359, 24322991, 23978994, 20359517
- AGRP: PMID 22265036, 23687290, 24929754, 23023348, 23472228, 21883724
- AGT: PMID 19415535, 23494551, 20440277, 24896842, 20889677, 21420289
- AKR1B1: PMID 23153056, 24416658, 22114732, 22353780, 23575770, 24489604
- ALB: PMID 22397964, 24074823, 20004061, 21665474, 23578541, 20584222
- ALOX5: PMID 21720007, 24291172, 24291172, 21800856, 23789886, 23380204
- APP: PMID 21871956, 20056915, 22368064, 20673795, 20387235, 20387235
- AQP4: PMID 22200949, 24101820, 23744886, 24317635, 24317635, 24317635
- ARCN1: PMID 22409165, 23806285, 21323505, 20668016, 22380397, 20211751
- ARHGEF7: PMID 22159541, 21195683, 22870883, 24124497, 24164036
- ARSA: PMID 21059417, 23494385, 20044752, 22801480, 19863739, 22314455
- ATP1B1: PMID 23773038, 23773038, 20452360, 20511227, 23735900, 20420309
- ATP4A: PMID 20353444, 21471571, 24350629, 21804375, 23872846, 23872846
- ATP8A2: PMID 21195231, 22476489, 21078589, 21945502, 23054076, 24896825
- AURKB: PMID 22302575, 23786662, 20006061, 23577667, 24777631, 21204715
- AWAT2: PMID 24692020, 24370640, 20136526, 20717014, 23138471, 23335707
- BBS9: PMID 21320049, 21514904, 21340690, 21539300, 23906985, 19997768
- BCL2: PMID 22393942, 22450682, 21713707, 21768298, 24940903, 23432355
- BEST1: PMID 20466319, 22078828, 22078831, 21371919, 21810532, 20456712
- CAD: PMID 23179519, 20870257, 23323961, 22872319, 22856649, 20726676
- CASP3 (caspase 3): PMID 22450682, 21951783, 21111586, 23763911, 23559643, 24250574
- CASP9: PMID 22072531, 21951783, 24250574, 21512746, 24088696, 23294316
- CBX8: PMID 24388780, 21877948, 24095832, 22465590, 24813683, 20684795
- CD34: PMID 22973654, 23860770, 21298222, 23765597, 20123583, 23584435
- CD4: PMID 23970747, 22839414, 21963941, 21541326, 24034560, 23151393
- CD55: PMID 22715303, 23798809, 20144909, 22354277, 24868221
- CD8A (CD8 subunit alpha): PMID 22086858, 22335500, 23718762, 21466613, 22652023, 22696372
- CDH2: PMID 23231819, 22888908, 22888908, 24840027, 21221129, 23691160
- CDKN2A: PMID 22801997, 22752390, 23046527, 19851859, 23668904, 20372796
- CDT1: PMID 22906709, 22680342, 23990505, 22465590, 23134341, 24860735
- CEACAM3: PMID 23222281, 22088515, 21871024, 21950161, 23745775, 20883866
- CFB: PMID 24462987, 20650767, 23855602, 24898740, 23701219, 21033053
- COG3: PMID 24445759, 24625306, 24503701, 23991070, 23700391, 22465605
- COX8C: PMID 23619949, 21347116, 24354487, 23656443, 22225765, 24334103
- CROT: PMID 22809419, 24559402, 21444293, 23281827, 22768977, 24382224
- CSF2 (colony stimulating factor 2): PMID 20193687, 24743276, 23781666, 24072049, 22098827, 21214338
- CSF2RA: PMID 20042019, 20571429, 19616509, 22623665, 24146440
- CSF3: PMID 21914518, 23372567, 23765597, 23584435, 23695795, 23695795
- CSH1: PMID 24265963, 23186214, 21675951, 23149812, 23513727, 21217040
- CSN2: PMID 24629953, 22614274, 22614274, 20216402, 21067382
- CST3: PMID 24245955, 24295505, 19942102, 20598088, 23027318, 22749388
- CXCR1: PMID 20575516, 23873063, 21671562, 23934725, 20954749, 22307246
- CYCS: PMID 21141826, 21951783, 20971052, 21185447, 21185447
- CYGB: PMID 21786751, 22293120, 21632962, 22122181, 21276781, 23500625
- CYLD: PMID 22391101, 20815927, 24007898, 23616444, 24175920, 22005966
- CYP2C8: PMID 22293120, 22293120, 21241245, 21241245, 24949447, 20153349
- CYREN: PMID 20506873, 21348913, 22358003, 22421280, 20566815, 23420863
- DCLK2: PMID 24476103, 24362982, 24644255, 24132047, 23895404, 24784267
- DDR2: PMID 21666699, 24027721, 23744437, 23371518, 23152272, 24637090
- DECR1: PMID 23606947, 24885079, 22228732, 24053718, 23981515
- DES: PMID 24477689, 24931234, 20004935, 21358302, 23628951
- DHDDS: PMID 24051484, 24153424, 21044553, 23051100, 20465367, 24595825
- DIANPH: PMID 21051738, 23613374, 20110146, 24671275, 21112268, 24676639
- DSC2: PMID 23916412, 21871394, 22960868, 20144711, 20684739, 20580799
- ECD: PMID 23512498, 22476257, 20172528, 22752220, 23273633
- EGF: PMID 24250733, 24776644, 22105361, 23135823, 23549788, 20419513
- EGFR: PMID 21899214, 21572125, 23172555, 23979198, 23888061, 22689926
- EMCN: PMID 22095310, 22095310, 24119179, 24957756, 24583103
- ERBB2: PMID 21291568, 24453375, 20484419, 22105361, 22467403, 23803108
- EREG: PMID 22783929, 22829065, 22994703, 24677917, 24644017, 24086859
- ESR1: PMID 21909323, 23479390, 24776644, 23557136, 24367173, 20332495
- ETFB: PMID 22998734, 24937961, 20976723, 20098079, 20410810
- EVA1C: PMID 19942102, 23582232, 20663115, 21352606, 24437281, 24437281
- F3: PMID 23678997, 20401365, 21631138, 21096999, 24810867, 23806376
- F9: PMID 23832619, 23773038, 21711555, 22851136, 22391061, 22391061
- FLVCR1: PMID 23564370, 20077789, 21436160, 22423623, 24816528
- FN1: PMID 22855020, 25097417, 21185593, 20093119, 19830415
- GCK: PMID 21651782, 22522272, 22252593, 21704447, 21705045, 23083803
- GGH: PMID 21810234, 21075098, 24658983, 24742241, 20471337, 20890867
- GLI2: PMID 23769984, 22967285, 21571059, 23925459, 22141406, 23819642
- GPSM3 (G protein signaling modulator 3): PMID 24946167, 21573298, 24722191, 19904299, 22900494, 23852669
- GPX1: PMID 23747127, 20036301, 23500625, 24706940, 22077104, 25026962
- GSTT1: PMID 20837120, 24949447, 23506349, 22170331, 23104734
- HAVCR1: PMID 19777582, 20024078, 23823703, 22749388, 22749388
- HBB: PMID 21619475, 24956452, 20042443, 19633023, 20363103, 21510885
- HLP: PMID 21276781, 20457244, 21916258, 22885070, 24146513
- HMGN4: PMID 21627313, 24756541, 23223682, 24477338, 23838704, 23615730
- HMOX1: PMID 21033245, 21033245, 20303947, 20303947, 23000891, 23000891
- HPD (4-hydroxyphenylpyruvate dioxygenase): PMID 24968074, 22069720, 22105361, 22819936, 21993444, 20502641
- HRAS: PMID 21364579, 21572125, 24069199, 23991070, 21344638, 23700391
- HSD11B1: PMID 23575280, 21486521, 22104263, 24397693, 19666201, 24250711
- HSD17B1 (hydroxysteroid 17-beta dehydrogenase 1): PMID 20110127, 24032556, 24558163, 21825889, 23542146
- HSD17B6 (hydroxysteroid 17-beta dehydrogenase 6): PMID 21484424, 20158305, 20158305, 20158305, 20158305, 20158305
- IFNA1 (interferon alpha 1): PMID 23644159, 21150603, 22973103, 22689690, 23301877, 24456537
- IFNG: PMID 23541251, 23644159, 22752530, 24144476, 20502641, 22117591
- IGFBP1: PMID 22855020, 21075098, 24907681, 20890867, 20372873, 23565403
- IGLL1: PMID 19633023, 21967708, 23970541, 24430765, 23171075, 23336297
- IGLL2P: PMID 21991706, 21242875, 24042486, 24264999, 21414231, 23806376
- IL10 (interleukin 10): PMID 22652023, 20095811, 20483385, 20502641, 20434534, 21237202
- IL13: PMID 21781135, 21969990, 21668851, 24475053, 20306814, 24315470
- IL1B: PMID 20036301, 20164782, 25026715, 25026715, 20093788, 20093788
- IL2: PMID 22593613, 21827360, 22934973, 21150603, 21367679, 23994891
- IL6: PMID 24483976, 24483976, 21505811, 24278544, 24584324, 24161429
- INS: PMID 21795859, 21735507, 22524682, 22991250, 20447710, 19920219
- IRF6: PMID 22712801, 23010365, 21040769, 20886049, 24219867, 20471109
- ISYNA1: PMID 21505811, 22197662, 22588330, 23402855, 24819503, 21699753
- JAG1: PMID 19706693, 19932732, 21592012, 20028719, 22687398
- KIT: PMID 24361524, 23593572, 20123583, 20123583, 20303947, 21204715
- KRT6B: PMID 24037255, 21125511, 21053646, 23347976, 23557136, 24878680
- KSR1: PMID 20001325, 21940267, 20121762, 20160052, 21486959, 22562818
- LCN1: PMID 24106674, 22909422, 21287652, 24086859, 24555268, 23463516
- LDHA: PMID 20462416, 20035853, 21481272, 21134437, 23805822, 22994703
- LNPEP: PMID 22726366, 24535700, 20951314, 21668486, 21047215
- MAOB: PMID 20685489, 24577919, 23365611, 23515972, 24699982, 21344111
- MAPK3: PMID 23508568, 22285522, 20889677, 21974986, 24947113, 24164036
- MPO: PMID 23127192, 19914969, 20971052, 20483385, 24819503, 22089093
- MSH2: PMID 24344984, 24344984, 21419771, 21081928, 21868491, 21868491
- MTOR: PMID 23884132, 19774480, 20581392, 20836295, 24079371, 25047047
- MTR: PMID 20457413, 22190573, 24029009, 23667450, 23917104, 24185843
- MYC: PMID 24503701, 21160952, 24088696, 23135783, 21221129
- NANS: PMID 20889685, 24258880, 22655065, 24590110, 21833964, 22614274
- NELFCD: PMID 19887128, 22983754, 24465826, 23499594, 22089093, 24920815
- NFKB2: PMID 20437033, 20226263, 20226263, 21421799, 20434534, 24512737
- NHS: PMID 20511579, 20630928, 20666286, 19688811, 20926446, 21371919
- NOC2L: PMID 23398200, 24449945, 23763472, 24193165, 23884178, 21922080
- NONO: PMID 22022046, 24488306, 23903655, 24846380, 24954623, 20158305
- NSG1: PMID 24293651, 24001977, 23962022, 23135783, 21825889, 23533663
- OPTN (optineurin): PMID 24495215, 23725639, 23709627, 23054076, 23425997, 22848641
- PAH: PMID 22495780, 21906858, 21397393, 19963317, 21391389, 24105124
- PALLD: PMID 23819936, 20688331, 20828905, 23805538, 23303564, 21704758
- PARP2: PMID 23443543, 24961672, 24288497, 22000488, 19576743
- PDXP: PMID 23874139, 23518086, 22721805, 22039562, 24393022, 24393022
- PER2: PMID 21627368, 20390634, 22149223, 23253850, 20230970
- PGP: PMID 23795003, 24346321, 23527920, 23475264, 23432355, 24484204
- PGR (progesterone receptor): PMID 22783929, 24018418, 24708149, 24776644, 24367173, 23340303
- PHETA1: PMID 23536248, 24702828, 22655065, 21675951, 23488789, 21217040
- PI3: PMID 21718066, 20441893, 24343365, 22368064, 23389257, 22025199
- PITX1: PMID 24483976, 24086859, 21367679, 24818641, 20498720, 20498720
- PLAT: PMID 20044531, 20631392, 20631392, 22624276, 21394544, 23615379
- PLXNA3: PMID 22391019, 22814773, 24184397, 20478961, 23808515, 21221714
- PMP2 (peripheral myelin protein 2): PMID 22327956, 23763462, 22103321, 21293820, 20397685, 23570612
- POLA1: PMID 20507558, 25033811, 22423414, 22423412, 19900579
- POMC: PMID 21163853, 22847457, 24082936, 20471337, 23718762, 21187108
- PPARG: PMID 20706969, 20708158, 21160952, 23630612, 22441103, 24347763
- PPIG: PMID 23760879, 24212074, 23500625, 22835727, 21093571, 21316177
- PR@: PMID 23660709, 20970795, 20003691, 22768977, 24655349, 23803108
- PRDX2: PMID 23986118, 24587389, 22521242, 23880875, 24748911, 22721805
- PRL: PMID 23980726, 23519708, 22406333, 22635095, 20091601, 21856600
- PRSS3: PMID 21442364, 24134597, 23138471, 21767650, 24613804, 24002364
- PTGS1: PMID 21203427, 24204702, 23161426, 21871115, 21871115, 22338648
- PTH (parathyroid hormone): PMID 23934640, 24082601, 22076980, 22173961, 21237723, 22372335
- RAPGEF5: PMID 20012996, 22252520, 24295505, 20598088, 24314974, 23260276
- REG3A: PMID 24979893, 24945838, 21375730, 24294572, 23386887, 22293120
- RHO: PMID 20385941, 20884508, 23301021, 21242780, 20706969, 21584764
- RNASEH2A: PMID 22809648, 24023824, 21421799, 21421799, 21496227, 21496227
- ROCK1: PMID 20226263, 20226263, 20660726, 20660726, 21266662, 20471109
- ROS1: PMID 22775221, 24523759, 21265805, 23350069, 24377565
- RSS: PMID 21235774, 24225400, 23349082, 23833417, 22057962
- S100A1: PMID 22102517, 20123583, 22825890, 22135108, 21080947, 22356275
- SCN5A: PMID 21310748, 23906900, 24549211, 23855602, 24314923, 23982590
- SERPINA6 (serpin family A member 6): PMID 21992269, 23360023, 23345932, 23280038, 22271567
- SERPINF2: PMID 23497723, 23577217, 21361117, 24353625, 24189442, 22529673
- SH2B3: PMID 23509631, 23517481, 23517481, 22934761, 21871126
- SH3PXD2A: PMID 23374863, 24422905, 21235775, 22994703, 20883494, 21575262
- SHBG: PMID 21594933, 24326147, 19692732, 20804596, 22933528, 21856600
- SLC22A3: PMID 22914767, 24130110, 24130110, 23124437, 20660726, 21221129
- SLC25A16: PMID 21382642, 22614253, 23064774, 24907681, 20118809, 21630632
- SLC25A20: PMID 21726270, 24760183, 22017678, 21080947, 24171789
- SLC6A3: PMID 24462176, 21615748, 24291851, 22472106, 23647133, 23647133
- SLC7A1: PMID 21771447, 20698286, 19914969, 23530960, 19900579, 21845078
- SMARCB1: PMID 23692957, 20609211, 23805822, 20974009, 22952633
- SMUG1: PMID 22761982, 21098201, 20150307, 22744808, 23833417, 22142373
- SOD1: PMID 24381807, 21573946, 23613814, 23613814, 23123559, 22825890
- SPAG17: PMID 23855600, 24915516, 23851470, 24679072, 24644017, 24597563
- SST: PMID 24258208, 24163860, 20238318, 24878680, 23745775, 23052994
- STAT3: PMID 24465396, 20889677, 24398427, 24398427, 22438130, 22438130
- TAS2R62P: PMID 19699771, 21931846, 23372164, 23572136, 22549442, 21673748
- TBX1: PMID 21698779, 21773852, 25079990, 21266662, 23959256, 22364355
- TCOF1: PMID 20719080, 21352606, 22523397, 23668904, 20372796
- TCP1: PMID 23599817, 23745775, 20508960, 21779712, 24433001
- TLR2 (toll like receptor 2): PMID 22089093, 22953709, 21103030, 21103030, 20471109
- TLR4 (toll like receptor 4): PMID 23499594, 22285522, 20483924, 24258286, 20471109
- TNF: PMID 21967852, 20673174, 20444750, 22649723, 22987245, 22797388
- TP53: PMID 21445348, 24293651, 24293651, 21949389, 22615710, 20443084
- TPM3: PMID 22410498, 21822929, 21822929, 21903413, 23928562, 24851052
- TRAPPC9: PMID 22226557, 22741599, 24686108, 24931234, 22856649, 20711928
- TSC1 (TSC complex subunit 1): PMID 22836879, 20462409, 23577667, 21297225, 20056578
- TSPAN2: PMID 24264428, 24749646, 21505707, 23885975, 20617238, 23999967
- TYR: PMID 22723921, 21747611, 23578837, 20804839, 21767650, 22022834
- TYRP1: PMID 23183465, 22687924, 23430489, 21824441, 22053812, 22039562
- USO1: PMID 21547184, 22513913, 24732958, 23970541, 22100103, 19916511
- VEGFA: PMID 21271199, 20708158, 22098296, 21335144, 23340303, 24347763
- VWF: PMID 21070498, 21305800, 21305800, 23830317, 20589322
- WDTC1: PMID 24896825, 20452360, 23549788, 21948947, 21557728, 22550228
